# RIPK1

Organism: Homo sapiens
Source: Harmonizome dataset Pathway Commons Protein-Protein Interactions
Set type: interacting protein
Association: protein-protein associations from low-throughput or high-throughput protein-protein interaction data
Measurement: association by data aggregation

receptor (TNFRSF)-interacting serine-threonine kinase 1.  (NCBI Entrez Gene Database, 8737)

Genes (137):
- MAPK14 (mitogen-activated protein kinase 14)
- PELI1 (pellino E3 ubiquitin protein ligase 1)
- FAS (Fas cell surface death receptor)
- MAP2K3 (mitogen-activated protein kinase kinase 3)
- IKBKB (inhibitor of nuclear factor kappa B kinase subunit beta)
- BIRC2 (baculoviral IAP repeat containing 2)
- TICAM1 (TIR domain containing adaptor molecule 1)
- TRPC4AP (transient receptor potential cation channel subfamily C member 4 associated protein)
- MAP4K4 (mitogen-activated protein kinase kinase kinase kinase 4)
- OTUD1 (OTU deubiquitinase 1)
- DNAJA1 (DnaJ heat shock protein family (Hsp40) member A1)
- CDC37 (cell division cycle 37, HSP90 cochaperone)
- HSP90AB1 (heat shock protein 90 alpha family class B member 1)
- TNFRSF10A (TNF receptor superfamily member 10a)
- ITCH (itchy E3 ubiquitin protein ligase)
- TNFRSF1B (TNF receptor superfamily member 1B)
- LRRK2 (leucine rich repeat kinase 2)
- TNFRSF1A (TNF receptor superfamily member 1A)
- HSPA1L (heat shock protein family A (Hsp70) member 1 like)
- FADD (Fas associated via death domain)
- PIK3CD (phosphatidylinositol-4,5-bisphosphate 3-kinase catalytic subunit delta)
- SARM1 (sterile alpha and TIR motif containing 1)
- PIK3CA (phosphatidylinositol-4,5-bisphosphate 3-kinase catalytic subunit alpha)
- TNFSF10 (TNF superfamily member 10)
- PRKCB (protein kinase C beta)
- RFFL (ring finger and FYVE like domain containing E3 ubiquitin protein ligase)
- PYGL (glycogen phosphorylase L)
- HSPA9 (heat shock protein family A (Hsp70) member 9)
- FKBP5 (FKBP prolyl isomerase 5)
- TAX1BP1 (Tax1 binding protein 1)
- LTA (lymphotoxin alpha)
- UBA52 (ubiquitin A-52 residue ribosomal protein fusion product 1)
- TIMM50 (translocase of inner mitochondrial membrane 50)
- HSPA8 (heat shock protein family A (Hsp70) member 8)
- PRKCE (protein kinase C epsilon)
- MAP3K8 (mitogen-activated protein kinase kinase kinase 8)
- USP4 (ubiquitin specific peptidase 4)
- CLIP3 (CAP-Gly domain containing linker protein 3)
- BIRC3 (baculoviral IAP repeat containing 3)
- CCDC50 (coiled-coil domain containing 50)
- SMPD1 (sphingomyelin phosphodiesterase 1)
- TUBA3C (tubulin alpha 3c)
- PTK2 (protein tyrosine kinase 2)
- TRADD (TNFRSF1A associated via death domain)
- MAP3K1 (mitogen-activated protein kinase kinase kinase 1)
- RPL23 (ribosomal protein L23)
- STIP1 (stress induced phosphoprotein 1)
- USP21 (ubiquitin specific peptidase 21)
- MAP3K3 (mitogen-activated protein kinase kinase kinase 3)
- CDC42BPB (CDC42 binding protein kinase beta)
- TUBB (tubulin beta class I)
- PIK3CG (phosphatidylinositol-4,5-bisphosphate 3-kinase catalytic subunit gamma)
- UBE2D1 (ubiquitin conjugating enzyme E2 D1)
- RPS27A (ribosomal protein S27a)
- CRADD (CARD and death domain containing adaptor protein)
- SQSTM1 (sequestosome 1)
- TNFAIP3 (TNF alpha induced protein 3)
- UBE2D3 (ubiquitin conjugating enzyme E2 D3)
- MAP4K2 (mitogen-activated protein kinase kinase kinase kinase 2)
- SHARPIN (SHANK associated RH domain interactor)
- CASP8 (caspase 8)
- PRKCG (protein kinase C gamma)
- RELA (RELA proto-oncogene, NF-kB subunit)
- FKBP4 (FKBP prolyl isomerase 4)
- ACTG1 (actin gamma 1)
- CAD (carbamoyl-phosphate synthetase 2, aspartate transcarbamylase, and dihydroorotase)
- TRAF1 (TNF receptor associated factor 1)
- TNFRSF10B (TNF receptor superfamily member 10b)
- MAP2K7 (mitogen-activated protein kinase kinase 7)
- TLR3 (toll like receptor 3)
- INPP5K (inositol polyphosphate-5-phosphatase K)
- TRAF5 (TNF receptor associated factor 5)
- CTNND1 (catenin delta 1)
- CASP2 (caspase 2)
- UBC (ubiquitin C)
- NUMBL (NUMB like endocytic adaptor protein)
- TRIM38 (tripartite motif containing 38)
- EP300 (EP300 lysine acetyltransferase)
- RIPK3 (receptor interacting serine/threonine kinase 3)
- DAB2IP (DAB2 interacting protein)
- UBE2V1 (ubiquitin conjugating enzyme E2 V1)
- TNIP2 (TNFAIP3 interacting protein 2)
- SIRT2 (sirtuin 2)
- BID (BH3 interacting domain death agonist)
- IKBKG (inhibitor of nuclear factor kappa B kinase regulatory subunit gamma)
- PIK3CB (phosphatidylinositol-4,5-bisphosphate 3-kinase catalytic subunit beta)
- ZBP1 (Z-DNA binding protein 1)
- PRKCQ (protein kinase C theta)
- MAP3K7 (mitogen-activated protein kinase kinase kinase 7)
- KHDRBS1 (KH RNA binding domain containing, signal transduction associated 1)
- MAP4K3 (mitogen-activated protein kinase kinase kinase kinase 3)
- TAB2 (TGF-beta activated kinase 1 (MAP3K7) binding protein 2)
- HSPA5 (heat shock protein family A (Hsp70) member 5)
- ANXA1 (annexin A1)
- PRKCD (protein kinase C delta)
- MAP3K14 (mitogen-activated protein kinase kinase kinase 14)
- RIPK2 (receptor interacting serine/threonine kinase 2)
- RBCK1 (RANBP2-type and C3HC4-type zinc finger containing 1)
- UBE2D2 (ubiquitin conjugating enzyme E2 D2)
- RNF216 (ring finger protein 216)
- CA11 (carbonic anhydrase 11 (inactive))
- CHUK (component of inhibitor of nuclear factor kappa B kinase complex)
- CAV1 (caveolin 1)
- TNFRSF25 (TNF receptor superfamily member 25)
- SMPD3 (sphingomyelin phosphodiesterase 3)
- UBB (ubiquitin B)
- TRAF3 (TNF receptor associated factor 3)
- UBE2N (ubiquitin conjugating enzyme E2 N)
- PRKCH (protein kinase C eta)
- PRKCA (protein kinase C alpha)
- CASP10 (caspase 10)
- RNF31 (ring finger protein 31)
- MLKL (mixed lineage kinase domain like pseudokinase)
- SLC25A5 (solute carrier family 25 member 5)
- NOD2 (nucleotide binding oligomerization domain containing 2)
- RCN2 (reticulocalbin 2)
- TRAF6 (TNF receptor associated factor 6)
- PGAM5 (PGAM family member 5, mitochondrial serine/threonine protein phosphatase)
- NFKB1 (nuclear factor kappa B subunit 1)
- YOD1 (YOD1 deubiquitinase)
- CYLD (CYLD lysine 63 deubiquitinase)
- OPTN (optineurin)
- DAXX (death domain associated protein)
- MAPK8 (mitogen-activated protein kinase 8)
- CFLAR (CASP8 and FADD like apoptosis regulator)
- CSNK1A1 (casein kinase 1 alpha 1)
- ZFAND5 (zinc finger AN1-type containing 5)
- SUMO1 (small ubiquitin like modifier 1)
- HSP90AA1 (heat shock protein 90 alpha family class A member 1)
- EGFR (epidermal growth factor receptor)
- TNF (tumor necrosis factor)
- USP2 (ubiquitin specific peptidase 2)
- TUBB4A (tubulin beta 4A class IVa)
- XIAP (X-linked inhibitor of apoptosis)
- RNF11 (ring finger protein 11)
- LTB (lymphotoxin beta)
- TRAF2 (TNF receptor associated factor 2)

Link: http://www.ncbi.nlm.nih.gov/gene/8737
